Organism: Homo sapiens
Source: miEAA, miRTarBase mature

microRNAs (2):
- hsa-miR-488-3p
- hsa-miR-335-5p

microRNA set: POMC
